GO term: nucleate erythrocyte development
Species: Canis lupus familiaris
Database: Gene Ontology annotations
Description: The process aimed at the progression of a nucleate erythrocyte over time, from initial commitment of the cell to a specific fate, to the fully functional differentiated cell.
Identifier: GO:0048823
Synonyms: nucleate RBC development; nucleate red blood cell development
Parent terms: is a erythrocyte development; part of nucleate erythrocyte differentiation
Aspect: biological process
Evidence codes: IBA biological aspect of ancestor

Genes annotated directly (1):
- SMIM1 (small integral membrane protein 1): involved in, IBA
